PMC5524348-pone.0181667.s005.xlsx-ER Stress-MINT SPEN
Homo sapiens, Enrichr library Rummagene transcription factors

Study: PMC5524348
Set type: gene sets mined from supplementary tables of open-access papers
Resource: https://rummagene.com/

Genes (65):
- LRIF1 (ligand dependent nuclear receptor interacting factor 1)
- HSP90B1 (heat shock protein 90 beta family member 1)
- HSPA5 (heat shock protein family A (Hsp70) member 5)
- PSMA6 (proteasome 20S subunit alpha 6)
- YWHAB (tyrosine 3-monooxygenase/tryptophan 5-monooxygenase activation protein beta)
- TNFRSF14 (TNF receptor superfamily member 14)
- YWHAZ (tyrosine 3-monooxygenase/tryptophan 5-monooxygenase activation protein zeta)
- ATF6 (activating transcription factor 6)
- JUN (Jun proto-oncogene, AP-1 transcription factor subunit)
- PDIA2 (protein disulfide isomerase family A member 2)
- PRKCA (protein kinase C alpha)
- FOXK1 (forkhead box K1)
- ERN1 (endoplasmic reticulum to nucleus signaling 1)
- APOD (apolipoprotein D)
- CDC5L (cell division cycle 5 like)
- HM13 (histocompatibility minor 13)
- PSMA7 (proteasome 20S subunit alpha 7)
- POLR2C (RNA polymerase II subunit C)
- FOXK2 (forkhead box K2)
- PDIA3 (protein disulfide isomerase family A member 3)
- CANX (calnexin)
- CSNK2A1 (casein kinase 2 alpha 1)
- DNAJB11 (DnaJ heat shock protein family (Hsp40) member B11)
- PSMA5 (proteasome 20S subunit alpha 5)
- HFE (homeostatic iron regulator)
- BCL2 (BCL2 apoptosis regulator)
- EIF2AK2 (eukaryotic translation initiation factor 2 alpha kinase 2)
- NFKB1 (nuclear factor kappa B subunit 1)
- SMARCB1 (SWI/SNF related BAF chromatin remodeling complex subunit B1)
- VIM (vimentin)
- A2M (alpha-2-macroglobulin)
- EIF2A (eukaryotic translation initiation factor 2A)
- ATF4 (activating transcription factor 4)
- JAG1 (jagged canonical Notch ligand 1)
- HSP90B2P (heat shock protein 90 beta family member 2, pseudogene)
- EIF4G2 (eukaryotic translation initiation factor 4 gamma 2)
- SH3TC1 (SH3 domain and tetratricopeptide repeats 1)
- STK40 (serine/threonine kinase 40)
- MAPK6 (mitogen-activated protein kinase 6)
- SEC61A1 (SEC61 translocon subunit alpha 1)
- SNW1 (SNW domain containing 1)
- WFS1 (wolframin ER transmembrane glycoprotein)
- TP53 (tumor protein p53)
- DERL1 (derlin 1)
- EIF2AK3 (eukaryotic translation initiation factor 2 alpha kinase 3)
- EIF2S2 (eukaryotic translation initiation factor 2 subunit beta)
- RNF139 (ring finger protein 139)
- MBTPS1 (membrane bound transcription factor peptidase, site 1)
- CSNK2A3 (casein kinase 2 alpha 3)
- E2F3 (E2F transcription factor 3)
- SYVN1 (synoviolin 1)
- XBP1 (X-box binding protein 1)
- FANCC (FA complementation group C)
- NEDD8 (NEDD8 ubiquitin like modifier)
- PARG (poly(ADP-ribose) glycohydrolase)
- DMKN (dermokine)
- ACLY (ATP citrate lyase)
- CALR (calreticulin)
- POLR2E (RNA polymerase II, I and III subunit E)
- CREBZF (CREB/ATF bZIP transcription factor)
- UBC (ubiquitin C)
- COP1 (COP1 E3 ubiquitin ligase)
- CDK2AP2 (cyclin dependent kinase 2 associated protein 2)
- TNFSF11 (TNF superfamily member 11)
- EIF2S1 (eukaryotic translation initiation factor 2 subunit alpha)
